# TAF4

Organism: Saccharomyces cerevisiae
Source: YeastEnrichr library PPI Hubs BioGRID 2018
Set type: interaction partners of the named gene

Genes (55):
- ASK10 (Ask10p)
- BFR1 (Bfr1p)
- CCR4 (CCR4-NOT core exoribonuclease subunit CCR4)
- CDC28 (cyclin-dependent serine/threonine-protein kinase CDC28)
- CSE4 (centromeric DNA-binding histone H3-like protein CSE4)
- DHH1 (DExD/H-box ATP-dependent RNA helicase DHH1)
- DSN1 (MIND complex subunit DSN1)
- ELP4 (Elongator subunit ELP4)
- GAL11 (Gal11p)
- GAL4 (galactose-responsive transcription factor GAL4)
- HHT1 (histone H3)
- HHT2 (histone H3)
- HIR1 (Hir1p)
- HIR2 (Hir2p)
- HIR3 (Hir3p)
- HOS3 (histone deacetylase)
- HPC2 (Hpc2p)
- IFH1 (Ifh1p)
- INO2 (Ino2p)
- MPT5 (Mpt5p)
- MSL1 (U2 snRNP complex subunit MSL1)
- NAB2 (mRNA-binding protein NAB2)
- ORC1 (origin recognition complex subunit 1)
- PRP2 (DEAH-box RNA-dependent ATPase PRP2)
- PRP9 (SF3a splicing factor complex subunit PRP9)
- PUF3 (mRNA-binding protein PUF3)
- RAP1 (DNA-binding transcription factor RAP1)
- RPC82 (DNA-directed RNA polymerase III subunit C82)
- RPD3 (histone deacetylase RPD3)
- SAP185 (Sap185p)
- SAP30 (Sap30p)
- SFL1 (Sfl1p)
- SIN3 (transcriptional regulator SIN3)
- SNL1 (Snl1p)
- SPP2 (spliceosome ATPase-activating subunit SPP2)
- SPT10 (Spt10p)
- SPT15 (TATA-binding protein)
- SPT8 (SAGA complex subunit SPT8)
- STB4 (Stb4p)
- TAF1 (histone acetyltransferase)
- TAF10 (Taf10p)
- TAF11 (TATA-binding protein-associated factor TAF11)
- TAF12 (Taf12p)
- TAF13 (Taf13p)
- TAF14 (TATA-binding protein-associated factor TAF14)
- TAF2 (transcription initiation factor TFIID subunit TAF2)
- TAF3 (Taf3p)
- TAF4 (Taf4p)
- TAF5 (chromatin modification protein)
- TAF6 (TATA-binding protein-associated factor TAF6)
- TAF7 (TATA-binding protein-associated factor TAF7)
- TAF8 (Taf8p)
- TAF9 (chromatin modification protein)
- TOA1 (transcription initiation factor IIA large subunit)
- TOA2 (transcription initiation factor IIA subunit gamma)
